Gene set: threonine-type endopeptidase activity
Species: Homo sapiens
Database: Harmonizome dataset GO Molecular Function Annotations
Description: Catalysis of the hydrolysis of internal peptide bonds in a polypeptide chain by a mechanism in which the hydroxyl group of a threonine residue at the active center acts as a nucleophile. (Gene Ontology, GO_0004298)
Link: http://amigo.geneontology.org/amigo/term/GO:0004298
Set type: molecular function
Association: gene-molecular function associations from curated gene annotations
Measurement: association by literature curation

Genes (21):
- PRSS50 (serine protease 50)
- PSMA1 (proteasome 20S subunit alpha 1)
- PSMA2 (proteasome 20S subunit alpha 2)
- PSMA3 (proteasome 20S subunit alpha 3)
- PSMA4 (proteasome 20S subunit alpha 4)
- PSMA5 (proteasome 20S subunit alpha 5)
- PSMA6 (proteasome 20S subunit alpha 6)
- PSMA7 (proteasome 20S subunit alpha 7)
- PSMA8 (proteasome 20S subunit alpha 8)
- PSMB1 (proteasome 20S subunit beta 1)
- PSMB10 (proteasome 20S subunit beta 10)
- PSMB11 (proteasome subunit beta 11)
- PSMB2 (proteasome 20S subunit beta 2)
- PSMB3 (proteasome 20S subunit beta 3)
- PSMB4 (proteasome 20S subunit beta 4)
- PSMB5 (proteasome 20S subunit beta 5)
- PSMB6 (proteasome 20S subunit beta 6)
- PSMB7 (proteasome 20S subunit beta 7)
- PSMB8 (proteasome 20S subunit beta 8)
- PSMB9 (proteasome 20S subunit beta 9)
- TASP1 (taspase 1)
